Gene list: ZR-75-1
Species: Homo sapiens
Database: Enrichr library DepMap WG CRISPR Screens Broad CellLines 2019
Set type: genes whose CRISPR knockout reduces the fitness of a cancer cell line
Resource: https://depmap.org/

Genes (406):
AAAS, ABT1, ACD, ACLY, ACOT12, ACTR5, ADNP, AKIRIN1, ALG12, AMD1, ANKHD1, ANKS6, AP1G2, ARF1, ARHGAP11A, ARHGAP11B, ARHGEF7, ARMC5, ARMC6, ASF1B, ASH1L, ATIC, ATP5MG, ATP5PB, ATP5PO,
ATXN7L3, BACC1, BBS1, BCL9L, BET1, BICDL2, BIRC6, BOLA2, BPTF, BRAT1, BRD8, BRPF1, BTAF1, BTBD9, BTF3, C16orf86, C19orf25, C1orf74, C8orf33, CA5A, CABP4, CAD, CAMLG, CAND1, CASC3,
CCDC106, CCDC144A, CCDC144NL, CCNF, CCP110, CCS, CD2BP2, CDK12, CDK2AP2, CDK4, CDRT15P3, CEBPB, CEP152, CHKA, CHLSN, CHTF18, CHTOP, CKAP2, CLCC1, CLK2, CNOT7, COG7, COPS9, CPAMD8, CPT1A,
CREB1, CREBBP, CS, CSDE1, CSNK1D, CTBP2, CTSF, CUL7, CYB5R4, CYFIP1, CYP27B1, CYP4F11, DDA1, DDI2, DDN, DDRGK1, DDX19B, DDX39B, DERL2, DET1, DIDO1, DLGAP5, DLST, DNAJA1, DNAJB6,
DNAJC21, DNMT1, DOT1L, DPPA3, EAF1, EED, EIF4EBP1, ELOVL1, EML2-AS1, EPC1, ERBB2, ESR1, EXOC2, FAAP24, FADD, FAM219A, FKBPL, FOXA1, FOXL2, FPGS, FRG2C, GATA3, GATAD2A, GFPT1, GGTLC1,
GLRX3, GNG5, GOLGA6L10, GOLGA6L6, GOLGA8N, GOLGA8R, GPCPD1, GRHL2, GRK2, GTF2F1, GTF2H2, GTF2I, H2BC10, H2BC15, H2BC21, H3C1, HAPLN2, HCFC1R1, HDAC1, HEATR3, HIKESHI, HNRNPCL1, HSPA8, IER3IP1, IGSF3,
INO80B, INTS12, IPO5, IPPK, ITGAV, ITGB5, KAT6A, KCNJ4, KCTD10, KHDRBS1, KHSRP, KIDINS220, KIF18B, KIF20A, KIF22, KIF2C, KMT2A, KMT2B, KMT2D, KNTC1, KPNA6, KRAS, KRT17, KRT6A, KRTAP10-9,
KRTAP21-1, KRTAP5-9, LAIR1, LARP7, LCE1E, LDB1, LEMD2, LIAS, LIMS1, LIN37, LIN52, LINC02875, LMX1B, LRFN4, LRP5, LSM10, LSM14A, LTB4R2, MAD2L1BP, MAEA, MAPKAP1, MAPRE1, MBTD1, MCRS1, MDM2,
MEAF6, MED15, MED27, MED31, MEMO1, MEX3A, MICOS13, MLLT1, MOK, MPHOSPH6, MRPL1, MSL1, MSRB1, MT2A, MTRNR2L1, MZF1, NAMPT, NBPF15, NCOA5, NDUFS1, NDUFS8, NDUFV1, NEMF, NFYA, NPAS4,
NPIPA5, NSMCE4A, NSRP1, NT5C3B, NUDT16L1, NUP50, OGA, OGDH, OGFOD1, OGFR, OR1E2, OR2A25, OR6C6, OR7G2, OR8A1, ORAI3, OSBP, OXA1L, PAICS, PAK2, PALB2, PAQR3, PAQR6, PARD6B, PARN,
PDCD6IP, PDE12, PDS5A, PFAS, PFDN4, PGPEP1, PI4KB, PIGB, PIK3CB, PNISR, POLE3, POLE4, POLQ, POM121C, PPIAL4D, PPM1G, PPME1, PPP6R3, PRAMEF17, PRPF39, PRUNE1, PSMF1, PSPC1, PTMA, PTP4A2,
PXN, PYGO2, QRICH1, RAB10, RAB11A, RAB1B, RAB35, RAC3, RBM23, RBM38, RBM4, RBX1, RER1, RFFL, RHEB, RHOD, RIPK3, RND1, RPIA, RPS10, RRAGA, RUSC1, SAMD4B, SCNM1, SDHAF1,
SEPHS1, SERF2, SET, SETD1B, SGPP1, SIVA1, SLC16A3, SLC2A1, SLC39A10, SLC39A6, SLC3A2, SLX9, SMAGP, SMARCA5, SMUG1, SNRPA, SNRPB2, SP1, SP2, SPATA13, SPDYE1, SPRR2G, SRD5A3, SSBP4, STAMBP,
STK3, STUB1, SUCLG1, SUPT3H, SUPT7L, SUZ12, SV2A, TADA1, TAF12, TAF13, TAF6L, TALDO1, TAMALIN, TBP, TESK1, TFAP2C, TIPARP, TIPRL, TLK2, TMCO6, TMEM127, TMEM167A, TMEM97, TNPO1, TOX4,
TRAF2, TREML2, TRIM28, TRIM37, TRIM49C, TRIP12, TRIT1, TRMT10C, TRPS1, TSACC, TSC22D2, TSSK4, TSSK6, TTC5, TUBB4B, TVP23C, TYMS, UBA6, UBALD1, UBAP2L, UBE2C, UBE2Q1, UBE2Z, UBFD1, UFSP2,
UMPS, UPK3BL1, USP17L5, UTP6, UXS1, VCPIP1, VDAC1, VPS72, VTA1, WASHC2C, WASHC3, WDR48, WDR59, WHAMM, WWTR1, XPR1, YAP1, YIPF5, YPEL1, ZBTB7B, ZC3H11A, ZFR, ZMIZ1, ZNF133, ZNF155,
ZNF24, ZNF335, ZNF511, ZNF593, ZNF699, ZNF771
